Curated Gene Ontology annotations of one organism
Evidence codes: ISS sequence or structural similarity

mitochondrial inner membrane (cellular component, GO:0005743)
- MT-CYB (Cytochrome b): located in, ISS

Organism: Eliurus myoxinus
